Disease: polycystic liver disease 1
Species: Mus musculus
Database: Alliance of Genome Resources disease annotations
Description: A polycystic disease characterized by the presence of multiple liver cysts of biliary epithelial origin that has material basis in heterozygous mutation in the PRKCSH gene on chromosome 19p13.
Identifier: DOID:0060980
Synonyms: Isolated autosomal dominant polycystic liver disease; Isolated polycystic liver disease; PCLD1; polycystic liver disease 1 with or without kidney cysts; PRKCSH-RELATED CONDITION
Parent terms: is a polycystic liver disease
Evidence codes: IEA electronic annotation

Associated genes (3):
- Prkcsh (protein kinase C substrate 80K-H): implicated via orthology, IEA based on PRKCSH (Hsa)
- Hdac6 (histone deacetylase 6): marker via orthology, IEA based on HDAC6 (Hsa), Hdac6 (Rno) | implicated via orthology, IEA based on Hdac6 (Rno)
- Lrp5 (low density lipoprotein receptor-related protein 5): implicated via orthology, IEA based on LRP5 (Hsa), Lrp5 (Rno)
